Curated Gene Ontology annotations of one organism
Evidence codes: ISS sequence or structural similarity

respiratory chain complex IV assembly (biological process, GO:0008535)
- MT-CO3 (Cytochrome c oxidase subunit 3): involved in, ISS

mitochondrial inner membrane (cellular component, GO:0005743)
- MT-CO3: located in, ISS

respiratory chain complex IV (cellular component, GO:0045277)
- MT-CO3: part of, ISS

cytochrome-c oxidase activity (molecular function, GO:0004129)
- MT-CO3: enables, ISS

Organism: Nanger soemmerringii
